EAF1 (Saccharomyces cerevisiae): relations recorded in curated interaction databases

EAF1 interacts with ADA2 (IntAct) [PMID 16429126]; CCA1 (IntAct) [PMID 16554755]; CCR4 (BioGRID) [PMID 29158339]; CCT3 (IntAct) [PMID 19536198]; CCT8 (IntAct) [PMID 19536198]; HAP2 (IntAct) [PMID 21179020]; INO80 (IntAct) [PMID 16554755]; MED1 (IntAct) [PMID 16429126]; MED11 (IntAct) [PMID 16429126]; MED4 (IntAct) [PMID 16429126]; MED6 (IntAct) [PMID 16429126]; MED7 (IntAct) [PMID 16429126]; MED8 (IntAct) [PMID 16429126]; NAB2 (BioGRID) [PMID 19840948]; RPL18A (IntAct) [PMID 16429126]; RPL30 (IntAct) [PMID 16429126]; RPL35A (IntAct) [PMID 16429126]; RPS17B (IntAct) [PMID 16429126]; SAP30 (IntAct) [PMID 16429126]; SGF29 (IntAct) [PMID 16429126]; SGM1 (BioGRID) [PMID 22875988]; SSA1 (IntAct/BioGRID) [PMID 19536198]; SSA2 (IntAct) [PMID 19536198]; TAF1 (IntAct) [PMID 16429126]; TAF10 (IntAct) [PMID 16429126].
EAF1 interacts with TAF11 (IntAct) [PMID 16429126]; TAF12 (IntAct) [PMID 16429126]; TAF3 (IntAct) [PMID 16429126]; TAF4 (IntAct) [PMID 16429126]; TAF5 (IntAct) [PMID 16429126]; TAF6 (IntAct) [PMID 16429126]; TAF7 (IntAct) [PMID 16429126]; TAF9 (IntAct) [PMID 16429126]; TOP1 (IntAct) [PMID 16429126]; TRA1 (IntAct/BioGRID) [PMID 16429126, 16554755, 18212047, 18212056, 20489023, 21149579 and 2 more]; VPS72 (IntAct) [PMID 16554755]; YAP1 (IntAct/BioGRID) [PMID 16429126].
EAF1 is in a complex with TRA1 (IntAct) [PMID 14681455, 15196461, 21984211, 24843044].